microRNA set: KCNQ5
Species: Homo sapiens
Database: miEAA, NPInter mature

microRNAs (10):
hsa-miR-192-3p, hsa-miR-194-3p, hsa-miR-215-5p, hsa-miR-224-3p, hsa-miR-29b-2-5p, hsa-miR-3119, hsa-miR-323a-3p, hsa-miR-485-3p, hsa-miR-569, hsa-miR-656-3p
